# negative regulation of epidermal growth factor-activated receptor activity

Organism: Xenopus laevis
Source: Gene Ontology annotations
Aspect: biological process
Evidence codes: ISS sequence or structural similarity

Any process that stops, prevents, or reduces the frequency, rate or extent of EGF-activated receptor activity.

Genes annotated directly (1):
- zgpat.L (zinc finger, CCCH-type with G-patch domain L homeolog): acts upstream of or within, ISS

Identifier: GO:0007175
Synonyms: down regulation of epidermal growth factor receptor activity; down-regulation of epidermal growth factor receptor activity; downregulation of epidermal growth factor receptor activity; EGF receptor downregulation; negative regulation of EGF receptor activity; negative regulation of EGFR activity
Parent terms: is a negative regulation of epidermal growth factor receptor signaling pathway; is a negative regulation of protein tyrosine kinase activity; is a negative regulation of signaling receptor activity
